Disease: Brown-Vialetto-Van Laere syndrome 1
Species: Mus musculus
Database: Alliance of Genome Resources disease annotations
Description: A Brown-Vialetto-Van Laere syndrome that is characterized by progressive bulbar palsy with sensorineural deafness that has material basis in homozygous or compound heterozygous mutation in the C20ORF54 gene (SLC52A3) on chromosome 20p13.
Identifier: DOID:0080785
Synonyms: BVVLS1
Parent terms: is a Brown-Vialetto-Van Laere syndrome; is a autosomal recessive disease
Evidence codes: IEA electronic annotation

Associated genes (1):
- Slc52a3 (solute carrier protein family 52, member 3): implicated via orthology, IEA based on SLC52A3 (Hsa)
